histone H3K4 monomethyltransferase activity
Caenorhabditis elegans, Gene Ontology annotations

Catalysis of the reaction: L-lysyl4-[histone H3] + S-adenosyl-L-methionine = H+ + N6-methyl-L-lysyl4-[histone H3] + S-adenosyl-L-homocysteine. This reaction is the addition of a single methyl group to the unmethylated lysine residue at position 4 of histone H3, producing histone H3K4me.

Identifier: GO:0140945
Synonyms: histone H3K4 monomethylase activity; histone lysine N-monomethyltransferase activity (H3-K4 specific)
Parent terms: is a histone H3K4 methyltransferase activity
Aspect: molecular function
Evidence codes: EXP inferred from experiment; IBA biological aspect of ancestor; IEA electronic annotation

Genes annotated directly (2):
- set-16 (PHD-type domain-containing protein): enables, IBA
- set-17 (Histone-lysine N-methyltransferase set-17): enables, EXP PMID:24685137; IEA
